Organism: Homo sapiens
Source: Enrichr library Jensen COMPARTMENTS
Set type: proteins located in a subcellular compartment
Resource: http://compartments.jensenlab.org/

Genes (13):
- BUB3 (BUB3 mitotic checkpoint protein)
- CENPA (centromere protein A)
- CHEK2 (checkpoint kinase 2)
- FKBP2 (FKBP prolyl isomerase 2)
- FPR3 (formyl peptide receptor 3)
- PLK1 (polo like kinase 1)
- PLK2 (polo like kinase 2)
- RDH5 (retinol dehydrogenase 5)
- SLC39A2 (solute carrier family 39 member 2)
- SLC39A4 (solute carrier family 39 member 4)
- SPO11 (SPO11 initiator of meiotic double strand breaks)
- SUN1 (Sad1 and UNC84 domain containing 1)
- SYP (synaptophysin)

Set: Pairing center
